GO term: Golgi disassembly
Species: Gallus gallus
Database: Gene Ontology annotations
Description: A cellular process that results in the breakdown of a Golgi apparatus that contributes to Golgi inheritance.
Identifier: GO:0090166
Synonyms: Golgi apparatus disassembly
Parent terms: is a Golgi organization; is a organelle disassembly; part of Golgi inheritance
Aspect: biological process
Evidence codes: IBA biological aspect of ancestor; IEA electronic annotation

Genes annotated directly (2):
- PLK3 (polo like kinase 3): involved in, IBA; IEA
- VRK1 (VRK serine/threonine kinase 1): involved in, IEA
